Organism: Homo sapiens
Source: DIANA-TarBase v9

Targets supported by PAR-CLIP (143):
- ADGRL2 (adhesion G protein-coupled receptor L2)
- ADO (2-aminoethanethiol dioxygenase)
- ALMS1 (ALMS1 centrosome and basal body associated protein)
- ANP32B (acidic nuclear phosphoprotein 32 family member B)
- ARID1A (AT-rich interaction domain 1A)
- ASH1L (ASH1 like histone lysine methyltransferase)
- ATG9A (autophagy related 9A)
- BACH1 (BTB domain and CNC homolog 1)
- BCLAF1 (BCL2 associated transcription factor 1)
- BCOR (BCL6 corepressor)
- BMI1 (BMI1 proto-oncogene, polycomb ring finger)
- BRINP1 (BMP/retinoic acid inducible neural specific 1)
- BTG1 (BTG anti-proliferation factor 1)
- C3orf38 (chromosome 3 open reading frame 38)
- C5orf15 (chromosome 5 open reading frame 15)
- CCNT1 (cyclin T1)
- CCSAP (centriole, cilia and spindle associated protein)
- CDK1 (cyclin dependent kinase 1)
- CDK4 (cyclin dependent kinase 4)
- CDKL2 (cyclin dependent kinase like 2)
- CGGBP1 (CGG triplet repeat binding protein 1)
- CKB (creatine kinase B)
- CLDND1 (claudin domain containing 1)
- CNOT7 (CCR4-NOT transcription complex subunit 7)
- CPSF6 (cleavage and polyadenylation specific factor 6)
- CREBBP (CREB binding lysine acetyltransferase)
- CTNNB1 (catenin beta 1)
- CXADR (CXADR cell adhesion molecule)
- CYCS (cytochrome c, somatic)
- DBT (dihydrolipoamide branched chain transacylase E2)
- DCP2 (decapping mRNA 2)
- DCUN1D5 (defective in cullin neddylation 1 domain containing 5)
- DICER1 (dicer 1, ribonuclease III)
- DNAJA2 (DnaJ heat shock protein family (Hsp40) member A2)
- DNAJB4 (DnaJ heat shock protein family (Hsp40) member B4)
- DYRK1A (dual specificity tyrosine phosphorylation regulated kinase 1A)
- E2F3 (E2F transcription factor 3)
- E2F7 (E2F transcription factor 7)
- EIF5 (eukaryotic translation initiation factor 5)
- ELOVL4 (ELOVL fatty acid elongase 4)
- ELOVL5 (ELOVL fatty acid elongase 5)
- FAABTP (fatty acid amide binding transmembrane protein)
- FCF1 (FCF1 rRNA-processing protein)
- FOXK1 (forkhead box K1)
- FZD8 (frizzled class receptor 8)
- G3BP1 (G3BP stress granule assembly factor 1)
- GEMIN2 (gem nuclear organelle associated protein 2)
- GPAM (glycerol-3-phosphate acyltransferase, mitochondrial)
- GRAMD1A (GRAM domain containing 1A)
- H4C9 (H4 clustered histone 9)
- HDAC3 (histone deacetylase 3)
- HECTD1 (HECT domain E3 ubiquitin protein ligase 1)
- HIF1A (hypoxia inducible factor 1 subunit alpha)
- HNRNPA0 (heterogeneous nuclear ribonucleoprotein A0)
- HNRNPUL1 (heterogeneous nuclear ribonucleoprotein U like 1)
- HOXA3 (homeobox A3)
- HOXB3 (homeobox B3)
- HOXC8 (homeobox C8)
- INO80D (INO80 complex subunit D)
- ITM2B (integral membrane protein 2B)
- JMY (junction mediating and regulatory protein, p53 cofactor)
- KDELR2 (KDEL endoplasmic reticulum protein retention receptor 2)
- KLHL15 (kelch like family member 15)
- KLHL24 (kelch like family member 24)
- LCOR (ligand dependent nuclear receptor corepressor)
- LTAP1 (lipid transport auxiliary protein 1)
- MAPK1 (mitogen-activated protein kinase 1)
- MAPRE1 (microtubule associated protein RP/EB family member 1)
- MIB1 (MIB E3 ubiquitin protein ligase 1)
- MRPL33 (mitochondrial ribosomal protein L33)
- MRPL37 (mitochondrial ribosomal protein L37)
- MT-ND4 (mitochondrially encoded NADH dehydrogenase 4)
- NFE2L1 (NFE2 like bZIP transcription factor 1)
- NUDT3 (nudix hydrolase 3)
- NUFIP2 (nuclear FMR1 interacting protein 2)
- PCGF5 (polycomb group ring finger 5)
- PDCD4 (programmed cell death 4)
- PEG10 (paternally expressed 10)
- PFN1 (profilin 1)
- PHACTR2 (phosphatase and actin regulator 2)
- PIP5K1A (phosphatidylinositol-4-phosphate 5-kinase type 1 alpha)
- POGZ (pogo transposable element derived with ZNF domain)
- PRCC (proline rich mitotic checkpoint control factor)
- RAC1 (Rac family small GTPase 1)
- RAN (RAN, member RAS oncogene family)
- RBM12B (RNA binding motif protein 12B)
- REST (RE1 silencing transcription factor)
- RNF145 (ring finger protein 145)
- RNF146 (ring finger protein 146)
- RNF217 (ring finger protein 217)
- RNF4 (ring finger protein 4)
- RO60 (Ro60, Y RNA binding protein)
- RPL27 (ribosomal protein L27)
- RPL28 (ribosomal protein L28)
- RPS13 (ribosomal protein S13)
- RPS14 (ribosomal protein S14)
- RRM1 (ribonucleotide reductase catalytic subunit M1)
- SCAMP2 (secretory carrier membrane protein 2)
- SCML1 (Scm polycomb group protein like 1)
- SDE2 (spliceosome associated SDE2)
- SESN1 (sestrin 1)
- SESN3 (sestrin 3)
- SETD5 (SET domain containing 5)
- SKP2 (S-phase kinase associated protein 2)
- SLC16A1 (solute carrier family 16 member 1)
- SLC7A11 (solute carrier family 7 member 11)
- SMAD5 (SMAD family member 5)
- SMARCC1 (SWI/SNF related BAF chromatin remodeling complex subunit C1)
- SMURF2 (SMAD specific E3 ubiquitin protein ligase 2)
- SON (SON DNA and RNA binding protein)
- SPEN (spen family transcriptional repressor)
- SRP9 (signal recognition particle 9)
- SRRM2 (serine/arginine repetitive matrix 2)
- SRSF1 (serine and arginine rich splicing factor 1)
- STX6 (syntaxin 6)
- SUGP2 (SURP and G-patch domain containing 2)
- SV2C (synaptic vesicle glycoprotein 2C)
- TAB2 (TGF-beta activated kinase 1 (MAP3K7) binding protein 2)
- TCF7L2 (transcription factor 7 like 2)
- THAP10 (THAP domain containing 10)
- TMEM97 (transmembrane protein 97)
- TOP2A (DNA topoisomerase II alpha)
- TRIM56 (tripartite motif containing 56)
- TRIM9 (tripartite motif containing 9)
- TRIP13 (thyroid hormone receptor interactor 13)
- UHMK1 (U2AF homology motif kinase 1)
- VTI1B (vesicle transport through interaction with t-SNAREs 1B)
- WAC (WW domain containing adaptor with coiled-coil)
- WASL (WASP like actin nucleation promoting factor)
- WDR82 (WD repeat domain 82)
- YTHDC1 (YTH N6-methyladenosine RNA binding protein C1)
- YWHAQ (tyrosine 3-monooxygenase/tryptophan 5-monooxygenase activation protein theta)
- ZBED3 (zinc finger BED-type containing 3)
- ZBTB7A (zinc finger and BTB domain containing 7A)
- ZDHHC16 (zDHHC palmitoyltransferase 16)
- ZFP30 (ZFP30 zinc finger protein)
- ZNF148 (zinc finger protein 148)
- ZNF207 (zinc finger protein 207)
- ZNF41 (zinc finger protein 41)
- ZNF430 (zinc finger protein 430)
- ZNF460 (zinc finger protein 460)
- ZNF561 (zinc finger protein 561)
- ZNF780B (zinc finger protein 780B)

microRNA: hsa-miR-4296
